intercellular bridge
Sus scrofa, Gene Ontology annotations

A direct connection between the cytoplasm of two cells that is formed following the completion of cleavage furrow ingression during cell division. They are usually present only briefly prior to completion of cytokinesis. However, in some cases, such as the bridges between germ cells during their development, they become stabilised.

Identifier: GO:0045171
Parent terms: is a cellular anatomical structure
Aspect: cellular component
Evidence codes: IBA biological aspect of ancestor; IEA electronic annotation

Genes annotated directly (5):
- ACADS (acyl-CoA dehydrogenase short chain): is active in, IBA
- KLHDC8B (kelch domain containing 8B): is active in, IBA | located in, IEA
- PRODH2 (proline dehydrogenase 2): is active in, IBA
- TEX14 (testis expressed 14, intercellular bridge forming factor): is active in, IBA | located in, IEA
- UNC119 (unc-119 lipid binding chaperone): is active in, IBA | located in, IEA

Genes annotated directly: located in, IEA (24):
TUBB1, CDC7, IFT43, KLHL22, TUBB4A, MTUS2, DPYSL2, TUBB3, KIAA1143, SEPTIN9, PCIF1, MICAL1, BIRC5, TUBB, APC2, EML4, TPX2, RMDN3, KIF23, ANAPC7, COPS2, DCTN1, CD34, KIF18A
